Organism: Caenorhabditis elegans
Source: WormEnrichr library Anatomy AutoRIF
Set type: genes linked to the term through PubMed papers that mention both

Genes (29):
acr-12, acr-5, avr-14, cdk-8, cle-1, cnx-1, crt-1, daf-16, enu-3.1, enu-3.6, flp-13, flp-18, hsf-1, irx-1, let-19, lin-14, mig-14, oig-1, sax-3, slt-1, unc-30, unc-37, unc-4, unc-40, unc-5,
unc-55, unc-6, unc-86, vab-7

Gene list: dorsal nerve cord
